Organism: Homo sapiens
Source: DisGeNET, curated associations
Class: Disease or Syndrome

Associated genes (9):
- MPV17 (mitochondrial inner membrane protein MPV17): score 0.30; CTD; 1 papers
- NOS2 (nitric oxide synthase 2): score 0.30; CTD; 1 papers
- POLG (DNA polymerase gamma, catalytic subunit): score 0.30; CTD; 1 papers
- SCO1 (synthesis of cytochrome C oxidase 1): score 0.30; CTD; 1 papers
- SOD2 (superoxide dismutase 2): score 0.30; CTD; 1 papers
- NOL3 (nucleolar protein 3): score 0.30; CTD; 1 papers
- FOXRED1 (FAD dependent oxidoreductase domain containing 1): score 0.30; CTD; 1 papers
- NUBPL (NUBP iron-sulfur cluster assembly factor, mitochondrial): score 0.30; CTD; 1 papers
- MGME1 (mitochondrial genome maintenance exonuclease 1): score 0.30; CTD; 1 papers

Disease: Mitochondrial Respiratory Chain Deficiencies
UMLS: C0949857
